Gene list: Schwartz-Jampel syndrome ORPHA:800
Species: Homo sapiens
Database: Enrichr library Orphanet Augmented 2021
Set type: genes associated with a disease
Resource: http://www.orphadata.org/

Genes (101):
FSTL1, EPHB4, S100A16, FBLIM1, CCN2, CNOT12, SNX33, GNA11, DOCK6, COL5A1, RBPMS, ADAMTS7, COL12A1, TANC1, EPHA2, WWTR1, SMTN, ADCY6, RBFOX2, NR2F2, PPIC, TPM2, AGRN, MYO1C, KIRREL1,
HDLBP, GPC1, CHST3, COL5A2, FKBP9, TEAD4, SH3BP4, LAMB1, LRIG3, SEMA3F, ARHGEF17, AMOTL2, BMP1, SCARA3, PTPN21, MMP2, FKBP10, TJP1, ANTXR1, COL1A1, COL6A1, PHLDB1, FAT1, TEAD3, BCAM,
FLNB, DAB2IP, TEAD1, PTPRF, CCN1, FAM114A1, COL4A1, GLIS2, CAVIN1, SH3PXD2B, KANK2, SRPX2, RRBP1, EHD2, EFEMP1, DAG1, GPX8, YAP1, DENND2B, CASKIN2, RHBDF1, SYDE1, BCAR1, CSPG4, LAMB2,
FLNC, OBSL1, LAMC1, CCND1, MMP14, LAMA5, SERPINH1, TEAD2, TNS2, CTNND1, AFAP1L1, CARD10, COL16A1, DOCK1, RAI14, EGFR, LRP5, PARVA, FN1, COL4A2, SH3D19, ARHGAP23, HSPG2, SIX5, CD276,
GNG12
